Experimental Autoimmune Encephalomyelitis
Homo sapiens, Rat Genome Database disease ontology annotations

An experimental animal model for central nervous system demyelinating disease. Inoculation with a white matter emulsion combined with FREUND'S ADJUVANT, myelin basic protein, or purified central myelin triggers a T cell-mediated immune response directed towards central myelin. The pathologic features are similar to MULTIPLE SCLEROSIS, including perivascular and periventricular foci of inflammation and demyelination. Subpial demyelination underlying meningeal infiltrations also occurs, which is also a feature of ENCEPHALOMYELITIS, ACUTE DISSEMINATED. Passive immunization with T-cells from an afflicted animal to a normal animal also induces this condition. (From Immunol Res 1998;17(1-2):217-27; Raine CS, Textbook of Neuropathology, 2nd ed, p604-5)

Identifier: DOID:9002763
Synonyms: Allergic Encephalomyelitis; EAE; Experimental Allergic Encephalomyelitides; Experimental Allergic Encephalomyelitis
Parent terms: is a encephalomyelitis; is a Experimental Nervous System Autoimmune Disease; is a Demyelinating Autoimmune Diseases, CNS
Child terms with annotated genes: Acute Experimental Autoimmune Encephalomyelitis (2); Chronic Relapsing Experimental Autoimmune Encephalomyelitis (4)
Evidence codes: EXP inferred from experiment; IDA direct assay; IEP expression pattern; IMP mutant phenotype; ISO sequence orthology

Genes annotated directly (163):
- A2M: treatment, ISO PMID:1710603
- ADAM17: ISO PMID:15878627
- ADAM8: ISO PMID:9670863
- AIF1: ISO PMID:19246105
- AKAP12 (A-kinase anchoring protein 12): ISO PMID:20155814
- ALOX15: ISO PMID:15328042
- AMIGO2: severity, ISO PMID:28119027
- ANXA1: ISO PMID:9472682
- APOE: ISO PMID:28578430
- AQP4: ISO PMID:23707078 | disease progression, ISO PMID:21056916; ISO PMID:21157915 | severity, ISO PMID:19660138
- B2M: ISO PMID:15837577
- B4GALT6: ISO PMID:25216636
- BDNF: ISO PMID:23212569
- C3: ISO PMID:22320401
- C6: severity, ISO PMID:11970970
- CACNA1B: ISO PMID:11353727
- CASP3: ISO PMID:18521931
- CASP8: ISO PMID:18521931
- CASP9: ISO PMID:18521931
- CAV3: onset, ISO PMID:15925413
- CBLB: EXP from CTD PMID:20453840
- CCL1: ISO PMID:19865101
- CCL11: ISO PMID:19865101
- CCL2: ISO PMID:11241588; ISO PMID:17666800; ISO PMID:19865101
- CCL3: ISO PMID:17666800
- CCL5: ISO PMID:15833367; ISO PMID:17666800
- CCR1: ISO PMID:14512166; ISO PMID:14655765
- CCR2: ISO PMID:9655467
- CCR3: ISO PMID:15034073
- CCR5: ISO PMID:17484785
- CD28: ISO PMID:16061730
- CD4: ISO PMID:9138014 | treatment, ISO PMID:3097071
- CD80: ISO PMID:9379015
- CD86: disease progression, ISO PMID:20451260 | resistance, ISO PMID:10477557
- CIITA: ISO PMID:15821736
- CNP: ISO PMID:10650887; ISO PMID:21107918; ISO PMID:7541143
- COMT: treatment, ISO PMID:25242632
- CPB2: ISO PMID:22768796
- CSPG4: ISO PMID:20162860; ISO PMID:21679768
- CTLA4: IMP PMID:9379015
- CTSC: ISO PMID:843913
- CTSS: ISO PMID:21439785
- CX3CL1: ISO PMID:16053521
- CX3CR1: ISO PMID:16053521; ISO PMID:24706865
- CXCR2: ISO PMID:19616545
- CXCR3: ISO PMID:21038468
- DAB2 (DAB adaptor protein 2): disease progression, ISO PMID:21890121
- DLK1: ISO PMID:24676147
- DLL1: ISO PMID:17947672
- DLL4: ameliorates, ISO PMID:21813770
- DUSP10: ISO PMID:15306813
- ENTPD1 (ectonucleoside triphosphate diphosphohydrolase 1): disease progression, ISO PMID:19524108
- EPO: EXP from CTD PMID:18382691
- ERN1: EXP from CTD PMID:30661753
- ESR2: ISO PMID:21182085; ISO PMID:21565615
- FASLG: treatment, IMP PMID:10944459
- FCGR2A: ISO PMID:12576552
- FGF2: ISO PMID:9814819
- FLT1: treatment, IDA PMID:18721816
- FOXO3: EXP from CTD PMID:27742544
- GHRH: resistance, ISO PMID:21846799
- GHRL (ghrelin and obestatin prepropeptide): treatment, ISO PMID:19620309
- GJC2: ISO PMID:22461072
- GLI1: ISO PMID:18991353
- GLUD1: ISO PMID:9145307
- GPX3 (glutathione peroxidase 3): ISO PMID:22320401
- HAVCR2: ISO PMID:11823861; ISO PMID:15913792
- HLA-DQA1: ISO PMID:16723470; ISO PMID:18050272; ISO PMID:9834080
- HLA-DQB1: IMP PMID:16194572; ISO PMID:16723470; ISO PMID:9834080
- HLA-DRA: IMP PMID:8676084
- HLA-DRB1: IMP PMID:16194572
- HMGCR: ISO PMID:14691063; ISO PMID:17085013
- IFNB1: ameliorates, ISO PMID:9578846 | exacerbates, ISO PMID:18997868 | treatment, ISO PMID:19380780; ISO PMID:8955226
- IFNG: disease progression, ISO PMID:15661899 | treatment, ISO PMID:22896638
- IGF1: treatment, IDA PMID:7541143
- IL10: treatment, ISO PMID:23872438
- IL10RA: ISO PMID:12620647
- IL12A: ISO PMID:12471147
- IL12B: ISO PMID:19233473
- IL13: IMP PMID:7523520 | severity, ISO PMID:18250480
- IL16: ISO PMID:17641011
- IL17A: ISO PMID:16785554; ISO PMID:19233473; ISO PMID:20003332 | treatment, ISO PMID:16200068
- IL18 (interleukin 18): ISO PMID:9834127; ISO PMID:9846824
- IL18R1: ISO PMID:19269041
- IL1RN: treatment, IDA PMID:7593560
- IL21: ISO PMID:18997868
- IL21R: disease progression, ISO PMID:18353312
- IL22: ISO PMID:19269041
- IL27: ISO PMID:33403844
- IL2RA: ISO PMID:19269041
- IL32: ameliorates, IMP PMID:26564962
- IL4: ISO PMID:1383385 | treatment, ISO PMID:18239607
- IL6: ISO PMID:23322593; ISO PMID:9358769
- ITGA4: susceptibility, ISO PMID:18722022 | treatment, ISO PMID:12626659
- JAG1: ISO PMID:17947672
- JAK2: ISO PMID:22066025
- JAK3: treatment, ISO PMID:25012120
- KDR: ISO PMID:19233483
- KIT: ISO PMID:25972476
- LRP1 (LDL receptor related protein 1): ISO PMID:19299462
- LTA: ISO PMID:7593556; ISO PMID:9184655
- MAPT: treatment, ISO PMID:15494405
- MBP: EXP from CTD PMID:11501064; IDA PMID:16285900; IMP PMID:12811845
- MDK: ISO PMID:9814819
- MIR146A: ISO PMID:22660635
- MIR23B: ISO PMID:22660635 | treatment, ISO PMID:22660635
- MMP2: ISO PMID:19922364
- MMP7: ISO PMID:9549496
- MMP9: ISO PMID:20810258; ISO PMID:9549496 | treatment, ISO PMID:22800566; ISO PMID:24797785
- MOBP (myelin associated oligodendrocyte basic protein): ISO PMID:10623862
- MOG: EXP from CTD PMID:12904460; IDA PMID:14624757; ISO PMID:10384097; 2 more
- MT1E: ISO PMID:19619133
- MT1X: ISO PMID:19619133
- MT2A: ISO PMID:19619133
- MT3: ISO PMID:19619133
- NCAM1: ISO PMID:17064783
- NEFL: ISO PMID:16182933
- NFE2L2: EXP from CTD PMID:19910389
- NGF: ISO PMID:8866783
- NGFR: ISO PMID:8866783 | severity, ISO PMID:16519950
- NOS2: ISO PMID:21857957
- NR1H2: ISO PMID:21266776
- NR3C1: ISO PMID:17322387
- NTRK1: ISO PMID:15589512
- OLIG1: treatment, ISO PMID:24941845
- OLIG2: treatment, ISO PMID:24941845; ISO PMID:29682587
- PDCD1: susceptibility, ISO PMID:24648472
- PDGFB: treatment, ISO PMID:16042218
- PDGFRA: treatment, ISO PMID:16042218
- PDGFRB: treatment, ISO PMID:16042218
- PIK3CG: ISO PMID:20303183
- PLP1: EXP from CTD PMID:21068375 | treatment, ISO PMID:24941845
- PPARA: EXP from CTD PMID:17261635
- PRF1: ISO PMID:20708278
- PRKAA1: severity, ISO PMID:19486896
- PTGS1: ISO PMID:10229132; ISO PMID:21667309
- PTGS2: ISO PMID:10229132; ISO PMID:21667309
- PTN: ISO PMID:9814819
- QKI (QKI, KH domain containing RNA binding): ISO PMID:22740327
- RANGRF: ISO PMID:8557821
- RHOA: severity, ISO PMID:17983427
- SERPINE1: ISO PMID:11733372
- SHH: ISO PMID:15892298; ISO PMID:18991353
- SIGMAR1: EXP from CTD PMID:30661753
- SIRT1: EXP from CTD PMID:23547115
- SLPI: treatment, ISO PMID:22436018
- SNCB: ISO PMID:12496452
- SRSF9: treatment, IDA PMID:20616573
- STAT1: ISO PMID:22066025
- STAT3: ISO PMID:17878325; ISO PMID:22066025
- STAT4: ISO PMID:11240014
- TBX21 (T-box transcription factor 21): treatment, ISO PMID:22800566
- TGFB1: ISO PMID:17204936
- TGFB2: ISO PMID:17204936
- TIMP3: ISO PMID:15878627
- TLR2: ISO PMID:18644848 | treatment, ISO PMID:33358978
- TLR4: ISO PMID:18644848 | treatment, ISO PMID:33358978
- TNF: treatment, ISO PMID:11421579
- VCAM1: ISO PMID:12196270
- VDR: ISO PMID:21287548 | treatment, ISO PMID:21318047
- VEGFA: IEP PMID:17083617; ISO PMID:17083617
- VIP: ISO PMID:20978211
- XBP1: EXP from CTD PMID:30661753

Shown not to apply (2):
- CALCA (calcitonin related polypeptide alpha): no association, ISO PMID:19563774
- IL21R : no association, ISO PMID:18546146

Further genes annotated to more specific terms (3):
- MAG (myelin associated glycoprotein)
- NEFH (neurofilament heavy chain)
- ZC3H12A (zinc finger CCCH-type containing 12A)
